# SMAD binding (GO:0046332)

Organism: Mus musculus
Source: miEAA, GO Annotations indirect mature

microRNAs (146):
mmu-miR-467f, mmu-miR-133a-3p, mmu-miR-362-5p, mmu-miR-140-3p, mmu-miR-3968, mmu-miR-34b-5p, mmu-miR-466d-5p, mmu-miR-339-5p, mmu-miR-185-5p, mmu-miR-29b-3p, mmu-miR-1195, mmu-miR-3065-5p, mmu-miR-141-3p, mmu-miR-196b-5p, mmu-miR-466l-5p, mmu-miR-466a-5p, mmu-miR-1192, mmu-miR-129-5p, mmu-miR-497b, mmu-miR-203-3p, mmu-miR-466o-3p, mmu-miR-6940-3p, mmu-miR-224-5p, mmu-miR-345-5p, mmu-miR-136-5p,
mmu-miR-466p-5p, mmu-miR-669c-3p, mmu-miR-1298-5p, mmu-miR-210-3p, mmu-miR-501-5p, mmu-miR-301b-3p, mmu-miR-1197-3p, mmu-miR-466e-5p, mmu-miR-155-5p, mmu-miR-466d-3p, mmu-miR-24-3p, mmu-miR-669f-3p, mmu-miR-466i-3p, mmu-miR-3074-2-3p, mmu-miR-26a-5p, mmu-miR-667-3p, mmu-miR-466i-5p, mmu-miR-758-3p, mmu-miR-19b-3p, mmu-miR-150-5p, mmu-miR-466q, mmu-let-7e-5p, mmu-miR-329-3p, mmu-miR-342-3p, mmu-miR-680,
mmu-let-7i-5p, mmu-miR-669d-5p, mmu-miR-10b-5p, mmu-miR-690, mmu-miR-149-5p, mmu-miR-27a-5p, mmu-miR-378b, mmu-miR-511-3p, mmu-miR-1946a, mmu-miR-377-3p, mmu-miR-410-3p, mmu-miR-687, mmu-miR-466m-3p, mmu-miR-200a-3p, mmu-miR-23b-5p, mmu-miR-27b-3p, mmu-miR-466e-3p, mmu-miR-132-3p, mmu-miR-1953, mmu-miR-3075-5p, mmu-miR-223-3p, mmu-miR-3069-3p, mmu-miR-7b-5p, mmu-miR-541-5p, mmu-miR-145a-5p,
mmu-miR-1198-5p, mmu-miR-125b-2-3p, mmu-miR-709, mmu-miR-18a-5p, mmu-miR-466f-3p, mmu-miR-7685-5p, mmu-miR-546, mmu-miR-140-5p, mmu-miR-378a-3p, mmu-miR-350-3p, mmu-miR-98-5p, mmu-miR-17-5p, mmu-miR-29b-1-5p, mmu-miR-33-5p, mmu-miR-139-5p, mmu-let-7a-5p, mmu-miR-146b-5p, mmu-miR-298-5p, mmu-miR-297b-5p, mmu-miR-297a-5p, mmu-miR-23b-3p, mmu-miR-344d-3p, mmu-miR-29a-3p, mmu-miR-300-3p, mmu-miR-324-3p,
mmu-miR-590-3p, mmu-miR-706, mmu-miR-20a-5p, mmu-miR-1897-5p, mmu-miR-434-3p, mmu-miR-15a-5p, mmu-miR-18b-5p, mmu-miR-122-5p, mmu-miR-495-3p, mmu-miR-362-3p, mmu-miR-344e-3p, mmu-miR-467g, mmu-miR-3095-3p, mmu-miR-200b-3p, mmu-miR-27a-3p, mmu-miR-124-3p, mmu-miR-196a-5p, mmu-miR-425-5p, mmu-miR-1199-5p, mmu-miR-1a-3p, mmu-miR-804, mmu-miR-3059-5p, mmu-miR-10a-5p, mmu-miR-1187, mmu-miR-3089-5p,
mmu-miR-30e-5p, mmu-miR-466a-3p, mmu-miR-29c-3p, mmu-miR-1905, mmu-miR-466k, mmu-miR-7a-5p, mmu-miR-3470b, mmu-miR-370-3p, mmu-miR-503-5p, mmu-miR-297b-3p, mmu-miR-145b, mmu-let-7b-5p, mmu-miR-181a-5p, mmu-miR-297c-5p, mmu-miR-6901-3p, mmu-miR-21a-5p, mmu-miR-9-5p, mmu-miR-665-3p, mmu-miR-340-5p, mmu-miR-190a-5p, mmu-miR-203-5p
